DNA replication, removal of RNA primer
Bos taurus, Gene Ontology annotations

Removal of the Okazaki RNA primer from the lagging strand of replicating DNA, by a combination of the actions of DNA polymerase, DNA helicase and an endonuclease.

Identifier: GO:0043137
Synonyms: Okazaki initiator RNA removal
Parent terms: is a RNA catabolic process; part of DNA replication
Aspect: biological process
Evidence codes: IEA electronic annotation

Genes annotated directly (2):
- FEN1 (flap structure-specific endonuclease 1): involved in, IEA
- DNA2 (DNA replication helicase/nuclease 2): involved in, IEA
